# chloride transmembrane transporter activity (GO:0015108)

Organism: Mus musculus
Source: miEAA, GO Annotations indirect mature

microRNAs (21):
- mmu-let-7b-5p
- mmu-miR-136-5p
- mmu-miR-149-5p
- mmu-miR-15a-5p
- mmu-miR-186-5p
- mmu-miR-190a-5p
- mmu-miR-24-3p
- mmu-miR-26a-5p
- mmu-miR-3097-5p
- mmu-miR-324-3p
- mmu-miR-340-5p
- mmu-miR-343
- mmu-miR-3473c
- mmu-miR-5110
- mmu-miR-5124a
- mmu-miR-540-5p
- mmu-miR-541-5p
- mmu-miR-694
- mmu-miR-764-3p
- mmu-miR-7b-5p
- mmu-miR-9-5p
